# A388

Organism: Homo sapiens
Source: Harmonizome dataset COSMIC Cell Line Gene CNV Profiles
Set type: cell line
Association: gene-cell line associations by copy number variation of gene across cell lines
Measurement: copy number variation by microarray

High copy number (123):
ZIC1, ZIC4, PLSCR5, PLSCR2, PLSCR1, PLOD2, PLSCR4, RARRES1, MIR3919, LOC101243545, SPTSSB, LXN, MLF1, GFM1, TRIM59, C3orf80, NMD3, SHOX2, OTOL1, IL12A, MIR16-2, IFT80, SMC4, SCHIP1, RSRC1,
MIR15B, B3GALNT1, PPM1L, SCARNA7, VEPH1, KPNA4, SLC66A1LP, ARL14, NCEH1, ECT2, GHSR, LOC100130849, TNFSF10, MIR3147, RPL22L1, LOC650226, GUSBP10, EIF5A2, ZNF716, DKFZp434L192, SPATA16, CLDN11, SLC7A14, NLGN1, GPR160,
SLC2A2, SEC62, LOC100128164, MIR4283-1, MIR569, TNIK, PRKCI, SKIL, SUMF2, PHC3, CCT6A, CHCHD2, LINC00578, PHKG1, SAMD7, PSPH, NUPR2, SNORA15, NIPSNAP2, LRRC31, LRRC34, LRRIQ4, ZNF713, MRPS17, TERC,
MYNN, ACTRT3, SEPTIN14, SNORA22, VSTM2A, VOPP1, SEC61G, LANCL2, EGFR-AS1, EGFR, CCDC50, PYDC2, UTS2B, IQCJ, MFSD1, OSTN, GMNC, SNAR-I, IQCJ-SCHIP1, P3H2, MIR944, IL1RAP, CLDN16, CLDN1, TMEM207,
TP63, TPRG1, TMEM212, ZNF479, FGF12, FNDC3B, PLD1, NAALADL2-AS3, MIR4789, NAALADL2, SI, BCHE, SERPINI2, SLITRK3, TBL1XR1, SERPINI1, WDR49, GOLIM4, ZBBX, PDCD10, MIR551B, EGFEM1P, MECOM

Low copy number (2):
SMAD4, ALG1L2
